Ncam2
Mus musculus, miEAA, miRTarBase mature

microRNAs (6):
mmu-miR-25-3p mmu-miR-32-5p mmu-miR-363-3p mmu-miR-367-3p mmu-miR-92a-3p mmu-miR-92b-3p
